Organism: Drosophila melanogaster
Source: FlyEnrichr library GO Biological Process GeneRIF Predicted zscore
Set type: genes predicted for the term from their co-expression with genes already linked to it

Genes (20):
- dup (double parked)
- mbt (mushroom bodies tiny)
- CycA (Cyclin A)
- Ptp61F (Protein tyrosine phosphatase 61F)
- Sse (Separase)
- Mcm10 (Minichromosome maintenance 10)
- elg1 (enhanced level of genomic instability 1)
- polybromo (polybromo)
- SuUR (Suppressor of Under-Replication)
- asl (asterless)
- Sfmbt (Scm-related gene containing four mbt domains)
- nito (spenito)
- Klp67A (Kinesin-like protein at 67A)
- Cul1 (Cullin 1)
- stwl (stonewall)
- SoYb (Sister of Yb)
- CoRest (CoRest)
- FLASH (FLICE-associated huge protein)
- ADD1 (ADD domain-containing protein 1)
- mod(mdg4) (modifier of mdg4)

Gene set: nucleus localization (GO:0051647)
